microRNA set: regulation of fibroblast proliferation (GO:0048145)
Species: Rattus norvegicus
Database: miEAA, GO Annotations indirect mature

microRNAs (1):
rno-miR-181a-5p
